4-(methylnitrosamino)-1-(3-pyridyl)-1-butanone (NNK)
Rattus norvegicus, miEAA, SM2miR mature

microRNAs (4):
rno-miR-126a-5p, rno-miR-199a-5p, rno-miR-34b-5p, rno-miR-101a-3p
